Organism: Homo sapiens
Source: Harmonizome
Proteins glycosylated by saccharide ligands from glycosylation site citations

CDH5 (G61465OY)
KLK3 (G53604QR)
CD4 (G45864TJ)
PTPRC (G50755IT)
CSN3 (G37653KL)
CD59, PTGDS (G64227LK)
ACE2 (G99969SS)
APOB (G88509SO)
APOB, IGHM (G22340YC)
TIMP1 (G89417VQ)
KLK3 (G62067NB)
VWF (G28723UT)
PLAT (G00463XD)
GP1BA (G42686NQ)
PTPRC (G86537AD)
ACE2, KLK1, PLAT (G88417ED)
ACE2, ASPH, LAMP1, LAMP2, NCAN, VTN (G56610MH)
KLK3 (G62091GQ)
KLK3 (G90245IA)
MUC2 (G52902AR)
CD59, CSN1S1, EPO, PTGDS (G58598BO)
CFH, HPX, SERPIND1 (G00875VP)
MMP1 (G58268WC)
SELL (G40966IE)
CLU (G38398KX)
CGB3, UMOD (G32659RY)
CGA (G04077XA)
CELA3B, VWF (G87535DG)
ACE2, EPO, IGHE, ITIH4 (G68209WQ)
ACE2, AZGP1, MMP1, SERPINE1, VWF, WFDC2 (G07799LX)

Collection: GlyGen Glycosylated Proteins
